microRNA: hsa-miR-2276-3p
Species: Homo sapiens
Database: DIANA-TarBase v9

Targets supported by HITS-CLIP (114):
ZZEF1 CLTCL1 ADGRL2 UBR4 LMO4 KMT5B CRYM MYO5B PHF20L1 MTPN HS3ST5 ENSG00000256500 TSKU CIC RSRP1 LRRC7 COL11A1 DHX57 NECAP1 ENSG00000266997 SEPTIN11 GNPTAB KIAA0232 DNMBP SLITRK5
DPYSL2 KTN1 ALDH1B1 CLTC MYH10 SLC38A2 RNF14 SYT11 TET3 U2SURP BCL9 MAN1A2 BRD1 MCMBP ELAVL2 PTPRD EEF1D TUBA1B NEK6 PRKAA1 TMEM267 PLEC ST3GAL5 ENAH ATP2B2
DMXL1 WDR18 GPHN ALDH7A1 SYNRG KDM7A HERC1 SIN3A GTF3C1 MORF4L1 ENSG00000289694 PEA15 ABTB2 LARP1 KIF21A VANGL2 NACAD CDC42 CHD9 ZFHX3 CLMP INO80D ENSG00000272896 HECW2 BZW2
MYCBP2 MPRIP IRF2BP2 DCX APC CCDC71 UBXN7 SETD5 TJP1 WEE1 SETD1B RRP7A DPP6 GABRB3 FEM1C CTNNA2 EFNB2 TIMM17B TMEM141 HIPK2 RARS1 STIM2 VPS13D TMOD2 FZD3
GNAQ CDKL5 NASP ZBED6 DBN1 PDE1A HNRNPA0 FZD4 MEF2C TMOD3 MTX2 VPS54 MFHAS1 CYRIB
